Gene list: psmb1
Organism: Homo sapiens
Source: Harmonizome dataset GeneRIF Biological Term Annotations
Set type: biological term
Association: gene-biological term associations from literature-supported statements describing functions of genes
Measurement: association by literature curation
proteasome (prosome, macropain) subunit, beta type, 1. The proteasome is a multicatalytic proteinase complex with a highly ordered ring-shaped 20S core structure. The core structure is composed of 4 rings of 28 non-identical subunits; 2 rings are composed of 7 alpha subunits and 2 rings are composed of 7 beta subunits. Proteasomes are distributed throughout eukaryotic cells at a high concentration and cleave peptides in an ATP/ubiquitin-dependent process in a non-lysosomal pathway. An essential function of a modified proteasome, the immunoproteasome, is the processing of class I MHC peptides. This gene encodes a member of the proteasome B-type family, also known as the T1B family, that is a 20S core beta subunit. This gene is tightly linked to the TBP (TATA-binding protein) gene in human and in mouse, and is transcribed in the opposite orientation in both species. [provided by RefSeq, Jul 2008] (NCBI Entrez Gene Database, 5689)

Genes (9):
SERPINB2 PSMB9 PSMB6 PSMB1 PSMB5 BCL3 CD68 PSMB10 PSMB8
